Organism: Macaca mulatta
Source: Gene Ontology annotations
Aspect: biological process
Evidence codes: IBA biological aspect of ancestor; IEA electronic annotation; ISS sequence or structural similarity

Genes annotated directly (3):
- A0A5F8AGU9: involved in, IBA
- TGFB2 (transforming growth factor beta 2): involved in, ISS; IEA
- SOX9 (SRY-box transcription factor 9): involved in, ISS

Genes annotated directly: involved in, IEA (6):
APCDD1 INHBA ALX4 WNT10A FZD3 DLX3

Further genes annotated to more specific terms (11):
- BCL2 (BCL2 apoptosis regulator)
- CDH3 (cadherin 3)
- DSC1 (desmocollin 1)
- HDAC1 (histone deacetylase 1)
- KRT25 (keratin 25)
- KRT27 (keratin 27)
- KRT28 (keratin 28)
- KRT71 (keratin 71)
- LOC694289
- LOC717517 (group 10 secretory phospholipase A2)
- RHBDF2 (rhomboid 5 homolog 2)

GO term: hair follicle development
The process whose specific outcome is the progression of the hair follicle over time, from its formation to the mature structure. A hair follicle is a tube-like opening in the epidermis where the hair shaft develops and into which the sebaceous glands open.
Identifier: GO:0001942
Parent terms: is a hair cycle process; is a animal gross anatomical part developmental process; part of skin epidermis development
Child terms with annotated genes: hair follicle morphogenesis (11); hair follicle maturation (1); hair follicle placode formation (2)
